# HELIX syndrome

Organism: Rattus norvegicus
Source: Rat Genome Database disease ontology annotations
Evidence codes: ISO sequence orthology

A syndrome characterized by hypohidrosis, electrolyte imbalance, lacrimal gland dysfunction, ichthyosis, and xerostomia that has material basis in homozygous mutation in the CLDN10 gene on chromosome 13q32.

Genes annotated directly (1):
- Cldn10 (claudin 10): ISO from OMIM; ISO from ClinVar PMID:25741868

Identifier: DOID:0070746
Synonyms: HELIX; hypohidrosis, electrolyte imbalance, lacrimal gland dysfunction, ichthyosis, and xerostomia
Parent terms: is a autosomal recessive disease; is a trichothiodystrophy; is a syndrome; is a Water-Electrolyte Imbalance; is a Hyperhidrosis; is a Xerostomia
